PMC9170821-JCMM-26-3183-s001.xlsx-Endo DAPI ERG VaD Vs NC-Gene ERG
Homo sapiens, Enrichr library Rummagene transcription factors

Study: PMC9170821
Set type: gene sets mined from supplementary tables of open-access papers
Resource: https://rummagene.com/

Genes (816):
ABCB1, ABHD12, ABHD3, ABI1, ABLIM1, ABR, ACER2, ACSL1, ACSL4, ACVR1B, ACYP2, ADAM28, ADAMTS9, ADGRB3, ADGRF3, ADGRF5, ADGRG6, ADGRL2, ADGRL4, ADNP2, AFF1, AGFG1, AHCTF1, AHSA1, AKAP10,
AKAP12, ALCAM, ALPK1, ALPL, AMOTL2, ANAPC16, ANK2, ANKRD10, ANKRD33B, ANKRD37, ANKRD44, ANKUB1, ANO6, ANXA1, ANXA5, AOAH, APBB1IP, APP, APPL2, ARAP2, ARHGAP12, ARHGAP15, ARHGAP21, ARHGAP22, ARHGAP24,
ARHGAP25, ARHGAP5, ARHGEF28, ARHGEF6, ARID1A, ARID5B, ARMH3, ARRDC3, ASAP1, ASPH, ATG4C, ATM, ATP11A, ATP13A3, ATP8A1, ATP8B4, ATP9B, ATRN, ATXN10, AUTS2, AZIN1, B4GALT5, BACE2, BAG3, BCL10,
BCL2, BHLHE41, BIRC3, BLNK, BMP2K, BPTF, BRWD1, C1QB, C2CD5, C3, C8orf44-SGK3, CACNA1D, CACYBP, CADPS2, CALCRL, CALD1, CAMK2D, CARHSP1, CASP1, CASP4, CASP5, CASP7, CBL, CCDC50, CCDC59,
CCDC93, CCN1, CCN2, CCND3, CCNL1, CCT3, CCT4, CCT5, CD53, CD74, CD86, CD93, CDC42BPA, CDC42SE2, CDH2, CDK19, CDKN1A, CDYL2, CEACAM19, CEBPD, CELF2, CEMIP2, CERS6, CFAP161, CGAS,
CHD7, CHD9, CHIC2, CHKA, CHORDC1, CHRNA5, CHST11, CHSY3, CIITA, CLK1, CLU, CMIP, CNKSR3, CNST, COBLL1, COL4A2, COMMD10, COPA, CP, CPED1, CPM, CPNE8, CPQ, CPVL, CRIM1,
CRY1, CSF1R, CSF2RA, CSF3R, CSNK1A1, CTNNA3, CTNNAL1, CTSB, CTTN, CTTNBP2, CWF19L2, CX3CR1, CXCL1, CXCL2, CXCL3, CYFIP1, CYRIB, DCLK1, DDX5, DEDD2, DIP2B, DLEU7, DNAAF9, DNAJA1, DNAJA4,
DNAJB1, DNAJB6, DNAJC15, DNMT3A, DOCK10, DOCK11, DOCK2, DOCK3, DOCK5, DOCK8, DOCK9, DPYD, DPYSL2, DSCAM, DST, DTNA, DUSP3, EDIL3, EDN1, EIF1, EIF5, ELMO1, ELOC, ELOVL5, ENSA,
ENTPD1, EPAS1, EPB41L2, EPS15, ERG, ERO1A, ETS1, EVA1C, EVI5, EXT1, FAF1, FAM117B, FAM135A, FAM13B, FAM149A, FAM168A, FANCL, FARS2, FGD4, FGFR1, FKBP4, FKBP5, FLNB, FMN1, FMNL3,
FNBP1, FOSL2, FOXF1, FOXP2, FRMD4A, FRMD4B, FRMD5, FSTL1, FUT8, FXR1, FYB1, FZD4, G3BP1, GAB1, GAB2, GAB4, GALNT10, GALNT2, GAREM1, GARRE1, GAS7, GBE1, GBP1, GBP2, GBP3,
GIPC2, GJA1, GLDN, GLIS3, GLS, GNAS, GNG7, GOLM1, GPATCH8, GPBP1, GPD2, GPHRA, GPHRB, GPM6B, GRAMD1B, GRB10, GRB2, GRK3, GRK5, GSN, GULP1, H2AC4, H2AC8, HAVCR2, HDAC7,
HDAC9, HERC4, HIBCH, HIPK1, HIPK2, HIVEP1, HIVEP2, HIVEP3, HLA-DRA, HMGB1, HNRNPA2B1, HNRNPA3, HNRNPF, HNRNPU, HOMER2, HRH1, HS3ST4, HSD17B12, HSP90AA1, HSP90AA4P, HSP90AB1, HSP90AB3P, HSPA1A, HSPA1B, HSPA4,
HSPA4L, HSPA8, HSPA9, HSPB1, HSPD1, HSPE1, HSPG2, HSPH1, ID3, IER5, IFI44L, IFNAR1, IFNGR2, IFRD1, IGF1R, IGSF21, IKZF1, IL1RAPL1, IL3RA, INPP5A, INPP5D, IPCEF1, IPPK, IQCJ-SCHIP1, ITCH,
ITGA2, ITGA5, ITGAX, ITGB1, ITM2B, ITPR1, ITPR2, ITPR3, ITPRID2, JAK2, JAZF1, JDP2, JMJD6, JUN, KANSL1, KAT2B, KCNIP1, KCNK13, KCNMA1, KCNQ1, KCNQ3, KCTD8, KDM2A, KHDRBS3, KIAA1549,
KIRREL3, KITLG, KLF6, KLF7, KTN1, L3MBTL4, LAMA4, LAMA5, LAPTM5, LARP1B, LARP4, LCA5, LDLR, LDLRAD3, LDLRAD4, LGI2, LHFPL2, LHFPL6, LIMCH1, LINGO1, LONP2, LPAR1, LPAR6, LPCAT2, LRIG1,
LRMDA, LRRC8B, LRRK1, LRRK2, LSMEM1, LY86, LY96, LYN, MAF, MAFF, MAFK, MAML3, MANBA, MAP3K13, MAP7, MAPK1IP1L, MAST4, MBOAT7, MBP, MCC, MCL1, MCTP1, MCU, MERTK, MFHAS1,
MGAT4A, MIB1, MIDN, MITF, MLKL, MOB4, MOBP, MORF4L2, MPDZ, MPZL3, MRPL18, MRPS6, MRTFB, MSI2, MSN, MSX1, MTCH1, MTMR3, MVB12B, MYCT1, MYH9, MYO1F, MYO5A, MYO9B, NAA16,
NAA50, NAALADL2, NAIP, NAMPT, NAV2, NAV3, NCAM1, NCAM2, NCK2, NCKAP1L, NCKAP5, NDRG1, NDUFV2, NEBL, NEK10, NES, NFIL3, NKRF, NMT2, NOP58, NOVA2, NPAS3, NPL, NR4A1, NRP1,
NUCB1, NUDC, NUDT4, NUFIP2, NXN, OLR1, OPA1, OPA3, OTUD7A, OXR1, P2RX7, P2RY12, P4HA1, P4HA2, PADI2, PAG1, PALD1, PAM, PAN3, PAPOLA, PARVB, PAWR, PBRM1, PCDH9, PCM1,
PCNX2, PDE10A, PDE3B, PDE4B, PDE4D, PDZD2, PDZRN3, PEX5L, PFKFB3, PGK1, PGM5, PHACTR1, PHC2, PHF10, PHLDB2, PHLPP1, PIAS1, PIK3AP1, PIK3R5, PIP4K2A, PITPNB, PITPNC1, PITPNM2, PKD2, PKIG,
PKN2, PKP4, PLA1A, PLAUR, PLCB1, PLCG2, PLCL1, PLCL2, PLD1, PLEKHA1, PLEKHG1, PLOD2, PLP1, PLS3, PLSCR1, PLSCR4, PLXDC2, PLXNA2, PNLDC1, PODXL, POU2F2, PPFIBP1, PPID, PPP1R15A, PPP1R21,
PPP1R3B, PPP2CB, PPP2R2B, PPP3CA, PPP6R2, PREX1, PREX2, PRKACB, PRKAG2, PRKD1, PRKN, PRNP, PRUNE2, PSEN1, PTGES3, PTGS2, PTK2, PTPA, PTPN1, PTPRC, PTPRD, PTPRG, PTPRJ, PTPRM, R3HDM2,
RAB10, RAB31, RABGAP1L, RAD51B, RALGAPA1, RANGAP1, RAP1A, RAP1GDS1, RAPGEF1, RAPGEF4, RASA2, RASGEF1B, RASGEF1C, RASGRF2, RBKS, RBM26, RBM47, RBMS1, RBPMS, RCSD1, RGCC, RGS1, RGS10, RGS12, RGS16,
RHBDF2, RIMS2, RIN2, RIN3, RND3, RNF111, RNF13, RNF130, RNF145, RNF169, RNF213, RNF220, RNF38, ROCK1, RPL37A, RPL37AP8, RPS6KA3, RREB1, RSRC1, RTN1, RTTN, RUNX1, RUNX2, RUVBL2, RYBP,
RYR1, SAMD4A, SAMHD1, SAMSN1, SASH1, SBNO2, SCAMP1, SDCBP, SDCCAG8, SELENOW, SEMA4D, SEMA6B, SENP6, SERPINE1, SERPINH1, SESN3, SESTD1, SGK1, SGK3, SGPP2, SH3BGRL, SH3KBP1, SH3RF3, SHC2, SHCBP1L,
SHROOM1, SHTN1, SIX4, SKAP2, SLA, SLBP, SLC1A3, SLC20A2, SLC24A2, SLC25A13, SLC2A5, SLC38A2, SLC38A6, SLC39A11, SLC39A8, SLC44A1, SLC7A11, SLC8A1, SLC9A9, SLCO2B1, SMAD1, SMAD3, SMAD6, SMAD9, SMAP2,
SMURF1, SNAP23, SNTG2, SNX29, SNX29P2, SNX3, SOCS3, SOCS6, SOD1, SOD2, SORBS1, SORL1, SORT1, SOX5, SP100, SPATA6, SPATS2L, SPECC1, SPOCK1, SPP1, SPRED1, SPRED3, SPTLC2, SQSTM1, SRGAP2,
SRGAP3, SRGN, SRP14, SSH1, SSH2, ST13, ST13P4, ST13P5, ST18, ST3GAL1, ST6GAL1, ST7, ST8SIA4, ST8SIA6, STARD4, STAT3, STIP1, STRBP, STX12, STX8, SUCLG2, SUGT1, SUMF1, SVIL, SYK,
SYNDIG1, SYNE2, SYT17, TAB2, TAMALIN, TANC1, TANC2, TAOK3, TBC1D12, TBC1D14, TBC1D2, TBC1D22A, TBK1, TBXAS1, TCAF2, TCAF2C, TCEAL9, TCF4, TCF7L2, TCP1, TEAD1, TEK, TENM4, TENT4A, TET2,
TET3, TF, TFEC, TGFBR1, THBD, TIAM1, TLN2, TLR2, TM4SF1, TMCC1, TMCC3, TMEM117, TMEM140, TMEM144, TMEM156, TMEM87B, TMSB10, TNFRSF10A, TNFRSF10B, TNFRSF10C, TNFRSF10D, TNRC18, TNRC6A, TNRC6B, TNS3,
TPST2, TPT1, TPT1P8, TRAF3, TRAF6, TRAK2, TRAM2, TRAPPC9, TRIM2, TRIM26, TRIM56, TRIO, TRPM2, TSHZ1, TSHZ2, TSPAN5, TSPYL2, TTC17, TTLL7, TUBA1B, TUBB6, TUT4, UBAC2, UBB, UBC,
UBE2B, UBE2D2, UBE2D3, UBE2E1, USP24, USP32, USP53, USP6, USPL1, UTY, VAV1, VPS8, VRK2, WARS1, WASF2, WASHC4, WDFY2, WDFY4, WDR7, WIPF1, WWOX, XRN2, XYLT1, YES1, YWHAG,
ZBTB16, ZBTB21, ZC3HAV1, ZCCHC2, ZDHHC14, ZDHHC18, ZEB1, ZEB2, ZFAND2A, ZFHX3, ZFP36L2, ZFPM2, ZNF609, ZNF652, ZNF710, ZNF800
